Curated Gene Ontology annotations of one organism
Evidence codes: IDA direct assay

endochitinase activity (molecular function, GO:0008843)
- chit60 (chitinase): enables, IDA PMID:11734885

Organism: Serratia plymuthica
